GO term: arylsulfatase activity
Species: Pseudomonas aeruginosa PAO1
Database: Gene Ontology annotations
Description: Catalysis of the reaction: a phenol sulfate + H2O = a phenol + sulfate.
Identifier: GO:0004065
Synonyms: arylsulphatase activity
Parent terms: is a sulfuric ester hydrolase activity
Aspect: molecular function
Evidence codes: IBA biological aspect of ancestor; IDA direct assay; IEA electronic annotation

Genes annotated directly (1):
- atsA (arylsulfatase): enables, IDA PMID:7744061; IDA PMID:9748219; IEA; IBA
